Organism: Homo sapiens
Source: CellMarker 2.0
Tissue: Oral cavity
Condition: normal

Marker genes (2):
- CD4 (CD4 molecule): experiment (PMID 31291983)
- FOXP3 (forkhead box P3): experiment (PMID 31291983)

Cell type: Regulatory CD4+ T cell, Oral cavity
Papers: Contributions of T cell dysfunction to the resistance against anti-PD-1 therapy in oral carcinogenesis. Journal of experimental & clinical cancer research : CR 2019 (PMID 31291983)
